# meningitis

Organism: Homo sapiens
Source: Harmonizome dataset HPO Gene-Disease Associations
Set type: phenotype
Association: gene-phenotype associations by mapping disease genes to disease phenotypes
Measurement: association by data aggregation

Meningitis is a nervous system infectious disease characterized as an inflammation of the pia-arachnoid meninges. It can be caused by growth of bacteria, fungi, or parasites within the subarachnoid space or by the growth of bacteria or viruses within the meningeal or ependymal cells. Meningitis is a diffuse infection caused by a variety of different agents. (Human Disease Ontology, DOID_9471)

Genes (49):
BCL2, BCL6, BLNK, BTK, C4A, C8A, C8B, CARD9, CD79A, CD79B, CIITA, CTLA4, CYBA, CYBB, DNASE1L3, HLA-B, HLA-DPB1, HLA-DRB1, IGHM, IGLL1, IL10, IL12RB2, IL23R, JAK3, LRRC8A,
MEFV, MNX1, NCF1, NCF2, NCF4, NOD2, PIK3R1, PRF1, PRTN3, PTPN22, RAB27A, RAG1, RAG2, RFX5, RFXANK, RFXAP, SH2D1A, STAT4, TCF3, TLR4, TNFRSF13B, VANGL1, WAS, WIPF1

Link: http://compbio.charite.de/hpoweb/showterm?id=HP:0001287
